Compounds and their targets, Probes & Drugs
Organism: Homo sapiens
Each line gives the genes, then the name.

XIAP (biochemical pActivity 7.75); BIRC2 (biochemical pActivity 9.0) -> PD082598
XIAP (biochemical pActivity 7.8); BIRC2 (biochemical pActivity 8.22) -> MV1
XIAP (biochemical pActivity 7.82) -> PD147352
XIAP (biochemical pActivity 7.85) -> PD146420
XIAP (biochemical pActivity 7.89) -> PMID25980951-Compound-13
XIAP (biochemical pActivity 8.12) -> PD070485
XIAP (biochemical pActivity 8.32) -> PMID25980951-Compound-40
XIAP (biochemical pActivity 8.38); BIRC3 (biochemical pActivity 7.95); BIRC2 (biochemical pActivity 8.04) -> PMID25980951-Compound-44
XIAP (biochemical pActivity 8.46) -> PMID25980951-Compound-32
XIAP (cellular pActivity 6.05); ESR1 (cellular pActivity 7.33) -> SNIPER(ER)-136
XIAP (cellular pActivity 6.19) -> SNIPER(ER)-121
XIAP (cellular pActivity 6.23); BIRC3 (cellular pActivity 7.35); BIRC2 (cellular pActivity 7.68) -> PD146783
XIAP (cellular pActivity 6.35); ESR1 (cellular pActivity 7.33) -> SNIPER(ER)-134
XIAP (cellular pActivity 6.45); ESR1 (cellular pActivity 6.64) -> SNIPER(ER)-118
XIAP (cellular pActivity 6.7); ESR1 (cellular pActivity 7.76) -> SNIPER(ER)-126
XIAP (cellular pActivity 7.14); BIRC2 (cellular pActivity 8.64) -> PD134223
XIAP (cellular pActivity 7.33); BIRC2 (cellular pActivity 8.6) -> PD134295
XIAP (cellular pActivity 7.33); BIRC2 (cellular pActivity 8.64) -> PD134297
XIAP (cellular pActivity 7.51); BIRC3 (cellular pActivity 8.68); BIRC2 (cellular pActivity 8.9) -> PD147360
XIAP (cellular pActivity 7.52); BIRC2 (cellular pActivity 8.89) -> PD134299
XIAP (cellular pActivity 7.55); ESR1 (cellular pActivity 7.41) -> SNIPER(ER)-130
XIAP (cellular pActivity 7.77); BIRC2 (cellular pActivity 9.23) -> PD134208
XIAP (cellular pActivity 7.8); BIRC2 (cellular pActivity 9.0) -> PD134301
XIAP (cellular pActivity 7.85); BIRC2 (cellular pActivity 9.15) -> PD134293
XIAP (cellular pActivity 7.85); BIRC2 (cellular pActivity 9.21) -> PD134204
XIAP (cellular pActivity 7.92); BIRC2 (cellular pActivity 9.47) -> PD134210
XIAP (cellular pActivity 8.12); BIRC2 (cellular pActivity 9.13) -> PD134303
XIAP (cellular pActivity 8.27); BIRC2 (cellular pActivity 9.89) -> PD134225
XIAP (cellular pActivity 8.37); BIRC2 (cellular pActivity 9.77) -> PD134217
XIAP (cellular pActivity 8.46); BIRC2 (cellular pActivity 9.7) -> PD134213
XIAP (cellular pActivity 8.54); BIRC2 (cellular pActivity 9.72) -> PD134212
XIAP (cellular pActivity 8.8); BIRC2 (cellular pActivity 10.0) -> PD134221
XIAP (covalent; biochemical pActivity 6.58; cellular pActivity 6.58) -> PD169534
XIAP (covalent; biochemical pActivity 6.96; cellular pActivity 6.96) -> PD169518
XIAP (covalent; biochemical pActivity 6.97; cellular pActivity 6.97) -> PD169539
XIAP (covalent; biochemical pActivity 6.98; cellular pActivity 6.98) -> PD169558
XIAP (covalent; biochemical pActivity 6.9; cellular pActivity 6.9) -> PD169822
XIAP (covalent; biochemical pActivity 7.15; cellular pActivity 7.15) -> PD169512
XIAP (covalent; biochemical pActivity 7.23; cellular pActivity 7.23); BIRC2 (biochemical pActivity 6.74); BIRC3 (biochemical pActivity 6.52) -> PD169516
XIAP (covalent; biochemical pActivity 7.49; cellular pActivity 7.49) -> PD169514
